MP0003718 maternal effect
Mus musculus, Enrichr library MGI Mammalian Phenotype Level 3

Set type: genes associated with a phenotype

Genes (49):
- Atox1 (antioxidant 1 copper chaperone)
- Atp7b (ATPase, copper transporting, beta polypeptide)
- Bloc1s6 (biogenesis of lysosomal organelles complex-1, subunit 6, pallidin)
- Bsx (brain specific homeobox)
- Bub1 (BUB1, mitotic checkpoint serine/threonine kinase)
- Cdc20 (cell division cycle 20)
- Cnr1 (cannabinoid receptor 1)
- Crh (corticotropin releasing hormone)
- Csf2 (colony stimulating factor 2 (granulocyte-macrophage))
- Csn2 (casein beta)
- Ctnna1 (catenin alpha 1)
- Dppa3 (developmental pluripotency-associated 3)
- Dppa4 (developmental pluripotency associated 4)
- Eif2ak4 (eukaryotic translation initiation factor 2 alpha kinase 4)
- Etnk2 (ethanolamine kinase 2)
- G3bp1 (G3BP stress granule assembly factor 1)
- Gja1 (gap junction protein, alpha 1)
- Gpr3 (G-protein coupled receptor 3)
- Hba (hemoglobin alpha chain complex)
- hl (hair loss)
- Hsf2 (heat shock factor 2)
- Kdm1b (lysine (K)-specific demethylase 1B)
- Rbp2 (retinol binding protein 2, cellular)
- Khdc3 (KH domain containing 3, subcortical maternal complex member)
- Ldlr (low density lipoprotein receptor)
- Mir132 (microRNA 132)
- Mir212 (microRNA 212)
- Mre11a (MRE11A homolog A, double strand break repair nuclease)
- Nfia (nuclear factor I/A)
- Nlrp5 (NLR family, pyrin domain containing 5)
- Nme1 (NME/NM23 nucleoside diphosphate kinase 1)
- Nos1 (nitric oxide synthase 1, neuronal)
- Nos3 (nitric oxide synthase 3, endothelial cell)
- Oas1d (2'-5' oligoadenylate synthetase 1D)
- Om (ovum mutant)
- Ooep (oocyte expressed protein)
- Phex (phosphate regulating endopeptidase homolog, X-linked)
- Pla2g4a (phospholipase A2, group IVA (cytosolic, calcium-dependent))
- Pmm2 (phosphomannomutase 2)
- Ptgs1 (prostaglandin-endoperoxide synthase 1)
- Slc11a2 (solute carrier family 11 (proton-coupled divalent metal ion transporters), member 2)
- Slc23a1 (solute carrier family 23 (nucleobase transporters), member 1)
- Slc30a4 (solute carrier family 30 (zinc transporter), member 4)
- Slc39a3 (solute carrier family 39 (zinc transporter), member 3)
- Slc39a4 (solute carrier family 39 (zinc transporter), member 4)
- Tmprss6 (transmembrane serine protease 6)
- Trp73 (transformation related protein 73)
- Zar1 (zygote arrest 1)
- Zfp57 (zinc finger protein 57)
